# Centrosome

Organism: Homo sapiens
Source: Harmonizome dataset CM4AI U2OS Cell Map Protein Localization Assemblies
Set type: biological term
Association: protein-biological term associations from integrated AP-MS interactions and IF imaging
Measurement: association by data aggregation

A structure comprised of a core structure (in most organisms, a pair of centrioles) and peripheral material from which a microtubule-based structure, such as a spindle apparatus, is organized. Centrosomes occur close to the nucleus during interphase in many eukaryotic cells, though in animal cells it changes continually during the cell-division cycle. (Gene Ontology, GO_0005813)

Genes (46):
- EEF1AKMT3 (EEF1A lysine methyltransferase 3)
- CDK5RAP2 (CDK5 regulatory subunit associated protein 2)
- PSMB5 (proteasome 20S subunit beta 5)
- CEP72 (centrosomal protein 72)
- CSPP1 (centrosome and spindle pole associated protein 1)
- CEP350 (centrosomal protein 350)
- CEP20 (centrosomal protein 20)
- DNAH14 (dynein axonemal heavy chain 14)
- CETN2 (centrin 2)
- PLEKHA6 (pleckstrin homology domain containing A6)
- MAP7D3 (MAP7 domain containing 3)
- CEP170 (centrosomal protein 170)
- PLEKHG3 (pleckstrin homology and RhoGEF domain containing G3)
- KLHL21 (kelch like family member 21)
- MAP4K3 (mitogen-activated protein kinase kinase kinase kinase 3)
- RAB43 (RAB43, member RAS oncogene family)
- KLHL12 (kelch like family member 12)
- RRAGD (Ras related GTP binding D)
- SPICE1 (spindle and centriole associated protein 1)
- CEP250 (centrosomal protein 250)
- FCHO2 (FCH and mu domain containing endocytic adaptor 2)
- TUBGCP2 (tubulin gamma complex component 2)
- CEP290 (centrosomal protein 290)
- RMDN1 (regulator of microtubule dynamics 1)
- LMF2 (lipase maturation factor 2)
- RAB11FIP3 (RAB11 family interacting protein 3)
- ERCC6L (ERCC excision repair 6 like DNA helicase)
- UBXN2A (UBX domain protein 2A)
- MAPKAPK2 (MAPK activated protein kinase 2)
- CEP131 (centrosomal protein 131)
- CEP152 (centrosomal protein 152)
- AURKA (aurora kinase A)
- FNDC3A (fibronectin type III domain containing 3A)
- FGF11 (fibroblast growth factor 11)
- RAB11FIP5 (RAB11 family interacting protein 5)
- CEP43 (centrosomal protein 43)
- PCNT (pericentrin)
- SLC18A2 (solute carrier family 18 member A2)
- ARL3 (ARF like GTPase 3)
- CLEC11A (C-type lectin domain containing 11A)
- NEK1 (NIMA related kinase 1)
- MTMR9 (myotubularin related protein 9)
- NUP107 (nucleoporin 107)
- KIF2A (kinesin family member 2A)
- CETN3 (centrin 3)
- CRMP1 (collapsin response mediator protein 1)
